GO term: potassium ion transmembrane transport
Species: Candida parapsilosis CDC317
Database: Gene Ontology annotations
Description: A process in which a potassium ion is transported from one side of a membrane to the other.
Identifier: GO:0071805
Synonyms: potassium ion membrane transport
Parent terms: is a potassium ion transport; is a monoatomic cation transmembrane transport
Child terms with annotated genes: potassium ion export across plasma membrane (1); potassium ion import across plasma membrane (1)
Aspect: biological process
Evidence codes: IEA electronic annotation

Genes annotated directly (3):
- HAK1 (Hak1p): acts upstream of or within, IEA
- TOK1 (Tok1p): acts upstream of or within, IEA
- TRK1 (Trk1p): acts upstream of or within, IEA

Further genes annotated to more specific terms (1):
ENA2
